SCARNA16 (Homo sapiens): relations recorded in curated interaction databases

SCARNA16 interacts with SHMT2 (BioGRID) [PMID 22658674].